Phenotype: resistance to chemicals: increased (pneumocandin B0)
Species: Candida albicans SC5314
Database: Candida Genome Database phenotype annotations
Parent terms: is a resistance to chemicals: increased

Genes whose perturbation gives this phenotype (1):
- GSC1 (1,3-beta-glucan synthase): unspecified, unknown ploidy, classical genetics PMID:9371352
